Curated Gene Ontology annotations of one organism
Evidence codes: EXP inferred from experiment

extracellular region (cellular component, GO:0005576)
- Q5G8A6 (Scorpine-like peptide Tco 41.46-2): located in, EXP PMID:15683865
- Q0GY42 (Potassium channel toxin TcoKIK): located in, EXP PMID:17141373; located in, EXP PMID:15683865
- Q5G8B6 (Potassium channel toxin alpha-KTx 4.5): located in, EXP PMID:15683865

Organism: Tityus costatus
